Capza1
Mus musculus, miEAA, NPInter mature

microRNAs (7):
mmu-miR-125a-3p, mmu-miR-150-3p, mmu-miR-369-3p, mmu-miR-466h-5p, mmu-miR-466j, mmu-miR-7a-1-3p, mmu-miR-878-3p
